microRNA set: SOX6
Species: Homo sapiens
Database: miEAA, NPInter mature

microRNAs (23):
- hsa-miR-122-3p
- hsa-miR-126-3p
- hsa-miR-19a-3p
- hsa-miR-19b-1-5p
- hsa-miR-2113
- hsa-miR-28-3p
- hsa-miR-301a-3p
- hsa-miR-3132
- hsa-miR-3140-3p
- hsa-miR-34b-3p
- hsa-miR-421
- hsa-miR-4458
- hsa-miR-449c-3p
- hsa-miR-4500
- hsa-miR-495-3p
- hsa-miR-505-3p
- hsa-miR-526b-3p
- hsa-miR-549a-3p
- hsa-miR-590-3p
- hsa-miR-610
- hsa-miR-6835-3p
- hsa-miR-708-3p
- hsa-miR-98-5p
